GO term: peroxidase activity
Species: Drosophila melanogaster
Database: Gene Ontology annotations
Description: Catalysis of the reaction: a reduced substrate + ROOH = an oxidized substrate + ROH + H2O.
Identifier: GO:0004601
Synonyms: peroxidase reaction
Parent terms: is a antioxidant activity; is a oxidoreductase activity, acting on peroxide as acceptor
Child terms with annotated genes: catalase activity (2); glutathione peroxidase activity (16); phospholipid-hydroperoxide glutathione peroxidase activity (2); peroxiredoxin activity (13); lactoperoxidase activity (2)
Aspect: molecular function
Evidence codes: IBA biological aspect of ancestor; IDA direct assay; IEA electronic annotation; ISS sequence or structural similarity

Genes annotated directly (8):
- Sesn (Sestrin): enables, ISS
- Prx2 (Peroxiredoxin 2): enables, IEA
- glob1 (globin 1): enables, ISS
- Duox (Dual oxidase): enables, IDA PMID:16272120; IEA
- Pxt (Peroxinectin-like): enables, IEA; ISS; IBA
- Irc (Immune-regulated catalase): enables, IDA PMID:15621536; IEA; IBA
- Gtpx (Glutathione peroxidase homolog with thioredoxin peroxidase activity): enables, IDA PMID:12770011; IEA; IBA
- Prx1 (Peroxiredoxin 1): enables, IEA

Genes annotated directly: enables, IEA; IBA (8):
cysu, CG10211, cd, CG4009, Pxn, CG42331, Pxd, Gpxl

Genes annotated directly: enables, IBA; IEA (4):
CG12896, Prx6a, Prx6b, Prx6c

Further genes annotated to more specific terms (23):
GstE6 CG33178 Prx4 Mgstl GstD1 GstD11 GstE7 GstD8 GstD2 Clic Prx3 dj-1beta GstT3 DJ-1alpha GstT4 CG33177 Prx5 GstT2 Cat GstS1 CatB GstE10 GstT1
